Compound: WAY-352987
Species: Homo sapiens
Database: Probes & Drugs

Targets (5):
- ALDH1A1 (aldehyde dehydrogenase 1 family member A1): biochemical pActivity 4.45
- IMPA1 (inositol monophosphatase 1): biochemical pActivity 4.95
- KDM4E (lysine demethylase 4E): biochemical pActivity 5.8
- NPC1 (NPC intracellular cholesterol transporter 1): biochemical pActivity 5.7
- RAB9A (RAB9A, member RAS oncogene family): biochemical pActivity 5.55
